# defense response to fungus

Organism: Macaca mulatta
Source: Gene Ontology annotations
Aspect: biological process
Evidence codes: IBA biological aspect of ancestor; IDA direct assay; IEA electronic annotation; ISS sequence or structural similarity

Reactions triggered in response to the presence of a fungus that act to protect the cell or organism.

Genes annotated directly (4):
- DEFB4 (b-defensin2-like): involved in, ISS
- RNASE7 (ribonuclease A family member 7): involved in, IBA; IEA
- RTD1A (demidefensin 2): involved in, IDA PMID:10521339
- RTD1B (demidefensin 1): involved in, IDA PMID:10521339

Genes annotated directly: involved in, IEA (8):
- CLEC6A (C-type lectin domain containing 6A)
- HRG (histidine rich glycoprotein)
- IL17A (interleukin 17A)
- IL17RC (interleukin 17 receptor C)
- JAGN1 (jagunal homolog 1)
- MPO (myeloperoxidase)
- NLRP10 (NLR family pyrin domain containing 10)
- S100A12 (S100 calcium binding protein A12)

Further genes annotated to more specific terms (19):
ARG1, BCL10, CARD9, CLEC4A, CLEC4C, CLEC4D, CLEC4E, CLEC7A, CX3CR1, DEFB114, DEFB136, ELANE, FAM3A, GAPDH, IL36RN, LTF, MYO1F, PLCG2, RARRES2

Identifier: GO:0050832
Synonyms: defence response to fungi; defence response to fungus; defense response to fungi
Parent terms: is a defense response; is a response to fungus
Child terms with annotated genes: antifungal humoral response (4); antifungal innate immune response (16); neutrophil-mediated killing of fungus (3)
